Curated Gene Ontology annotations of one organism
Evidence codes: ISS sequence or structural similarity

C-C chemokine receptor activity (molecular function, GO:0016493)
- CCR5 (C-C chemokine receptor type 5): enables, ISS

external side of plasma membrane (cellular component, GO:0009897)
- CCR5: located in, ISS

plasma membrane (cellular component, GO:0005886)
- CCR5: located in, ISS

Organism: Cercopithecus nictitans
